Organism: Rattus norvegicus
Source: Gene Ontology annotations
Aspect: biological process
Evidence codes: IEA electronic annotation; ISO sequence orthology; ISS sequence or structural similarity

Genes annotated directly (7):
- Gsk3a (glycogen synthase kinase 3 alpha): involved in, ISS; ISO
- Gsk3b (glycogen synthase kinase 3 beta): involved in, ISS; ISO
- Il3ra (interleukin 3 receptor subunit alpha): involved in, IEA
- Jak1 (Janus kinase 1): acts upstream of or within, ISO
- Jak2 (Janus kinase 2): acts upstream of or within, ISO
- Mt2 (metallothionein 2): involved in, ISO
- Sh2b3 (SH2B adaptor protein 3): involved in, ISO

GO term: cellular response to interleukin-3
Any process that results in a change in state or activity of a cell (in terms of movement, secretion, enzyme production, gene expression, etc.) as a result of an interleukin-3 stimulus.
Identifier: GO:0036016
Synonyms: cellular response to IL-3
Parent terms: is a response to interleukin-3; is a cellular response to cytokine stimulus
